Organism: Homo sapiens
Source: miEAA, miRPathDB GO Biological process mature

microRNAs (3):
- hsa-miR-146a-5p
- hsa-miR-574-3p
- hsa-miR-590-5p

microRNA set: myeloid dendritic cell differentiation
